Gene list: MP_PANCREAS_NECROSIS
Species: Mus musculus
Database: MSigDB 2026.2.Mm, Mammalian Phenotype Ontology
Description: morphological changes resulting from pathological death of pancreas tissue; usually due to irreversible damage
Exact source: MP:0009148

Members (8):
Atp8a2 Ccpg1 Kcnh6 Men1 Pdcd1 Ptgs2 Scgb1a1 Vsir
